Organism: Homo sapiens
Source: miEAA, miRTarBase mature

microRNAs (2):
- hsa-miR-335-5p
- hsa-miR-125b-5p

microRNA set: ZFYVE1
